Oidiodendron maius Zn: curated Gene Ontology annotations
Source: UniProt-GOA
Evidence codes: EXP inferred from experiment

NADPH-hemoprotein reductase activity (molecular function, GO:0003958)
- CYP505AG1 (Self-sufficient cytochrome P450 monooxygenase CYP505AG1): enables, EXP PMID:36607403

oxidoreductase activity, acting on paired donors, with incorporation or reduction of molecular oxygen, reduced flavin or flavoprotein as one donor, and incorporation of one atom of oxygen (molecular function, GO:0016712)
- CYP505AG1: enables, EXP PMID:36607403

extracellular region (cellular component, GO:0005576)
- SSP1 (Class I hydrophobin SSP1): located in, EXP PMID:29765384
